# epoxysqualene biosynthesis

Organism: Saccharomyces cerevisiae
Source: YeastCyc, ConsensusPathDB

Genes (2):
- ERG1 (squalene monooxygenase)
- ERG9 (bifunctional farnesyl-diphosphate farnesyltransferase/squalene synthase)
